Transcription factor: TSC22D1 (TSC22 domain family member 1)
Species: Homo sapiens
Database: ChEA3 tissue library, fibroblast
Content: genes co-expressed with the factor in samples of this tissue

Co-expressed genes (300):
RP11-46I8.1, LSM5, AK6, MINPP1, RP11-301M17.1, UBE2Q2, PDCD5, RP11-23F23.3, CD58, PYURF, ETV1, STMN1, RP11-795H16.2, PCMT1, RP1-102E24.1, YWHAQ, CD59, GJB2, PRNP, PRSS54, SNRPE, DNAAF2, RP11-573D15.1, MROH7, RPL23AP52,
RALA, UBLCP1, VBP1, MCUB, SDCBP, WNT16, UBE2E3, CALM2, HNRNPH2, THAP10, PNRC2, EPHX4, SRP9, SSB, UNC50, PHLDA1, GNG5, PNMA1, CNBP, CCDC112, PSMD14, RP11-106M3.2, SLAMF9, STK17A, KLF3,
TM4SF1, DCUN1D5, RBP4, RP3-468K18.6, RP11-266L9.4, TNFSF4, SARAF, RP5-882O7.1, GLRX3, ZFAND6, GLYAT, TSPAN3, MRPS35, PDP1, ETAA1, HNRNPH1, RP4-592A1.2, TMEM9B, EXOSC3, AASDHPPT, YWHAZ, PBK, RP11-539G18.1, TUBB8, FEM1C,
WTAP, AZGP1P1, COMMD2, PTGES3, CMC1, SLC38A5, TOMM5, RAB18, NCBP2AS2, PLEK2, TPST2, RP11-763B22.3, TXNL1, ARPC5, UBE2D3, ITM2B, PPA1, VSNL1, PRSS23, TTC32, PRSS3, SH3BGRL, YIF1B, SELENOF, TXNDC12,
DASS-161H22.6, RAB1A, UCHL5, RAB2A, MORF4L2, PSMD10, UBE2G1, AP3S1, TES, BZW1, ZNF585A, BCAS2, ATP6V1G1P7, CMTM6, EFCAB9, SNX3, SLC22A16, PSMA4, CAVIN2, GNG11, ATG3, HOXB6, RAMP3, ARF4P1, H2AZ1,
EXOSC3P1, CD9, PSMC6, ATP6V1G2-DDX39B, IGFBP6, ERLEC1, ATP6AP2, RWDD4, TSN, CIBAR2, MRPL15, PPP1R14A, OR8B12, LRRC17, DUSP12, HSPA8P15, RAP1B, S100A10, DCTN6, PDCD10, RHOT1, HSPE1, C19orf33, DCPH1, NDUFAB1,
H3-3B, CD164, ITGB3BP, PFN2, SERPINE2, CORT, FST, KDSR, RNF13, R3HCC1L, NXNL1, GMNN, TMEM230, ZNF706, ABI3, RCE1, RHEBP3, UBA5, PIGM, GTF3C6, TIMP1, ITFG1, TMEM160, SNRPG, UTP18,
BCAT1, NME7, KRT10, EID1, GLRX2, ITGB1BP1, CCN2, EMC4, GTF2A2, GNPNAT1, HOXB2, PPA2, JAG1, NGEF, C3orf38, ARF4, C4BPA, MTRNR2L12, LYSMD2, CCDC90B, ABHD13, PSMD6, NAE1, TFG, PSMB1,
PSMC1P1, AC010091.1, PPP2R3C, GFPT2, HMGB1, ISCA2, TMEM70, PSMA2, SPATA2P1, DNPH1, PPT2, S100A16, TXNDC9, SYPL1, DPY30, RP11-421N8.1, CMKLR1, LYPLAL1, GHITM, TIMP3, GNGT2, PDCD6, NCBP2, CMAS, NFE2L3,
DDX28, CSGALNACT1, C18orf32, SNX4, CAPRIN2, SLC30A5, KDELR3, COLEC10, C1GALT1C1, LURAP1L, INPP1, PJVK, CTD-2021K4.1, WLS, METTL5, CHPT1, IL15RA, ANKRD55, FAS, COQ2, RAMAC, NUCB2, ZMPSTE24, AP1S2, PLEKHB2,
CLK1, POPDC3, PAIP1, EMC6, GABARAPL2, NDUFC1, SYF2, AZGP1, ISCU, MPG, ACOT7, SFT2D1, S100A3, TCEA1, XPA, MED4, RPF1, IQCK, COMMD3-BMI1, CEP15, CAPZA2, CCDC51, LY96, NCF2, ANAPC13,
RCHY1, CNIH3, SCCPDH, LAMTOR5, TADA1, MRPS26, ZNF770, NAAA, STRAP, PPIAL4C, LRRC40, TIMM23, ST6GALNAC5, MRPL1, PSMA1, COX11, ZCRB1, MCTS1, SH3BGRL3, VPS4B, SNX14, BCAP29, SLC30A9, PRPSAP1, YAE1
